Compound: pemetrexed
Species: Homo sapiens
Database: Probes & Drugs

Targets (4):
- DHFR (dihydrofolate reductase): biochemical pActivity 5.18
- SLC46A1 (solute carrier family 46 member 1): binding agent
- THYA: biochemical pActivity 4.12
- TYMS (thymidylate synthetase): biochemical pActivity 5.02
